Relations of Homo sapiens RSPO2 in MSigDB transcription factor motif sets, through Pathway Commons

RSPO2 has its expression controlled by GATA1; HAND1; MAFG; MAX; MECOM; MYC; MYCN; NFE2L1; REPIN1; TEF; TFCP2.